response to decreased oxygen levels
Pseudomonas aeruginosa PAO1, Gene Ontology annotations

Any process that results in a change in state or activity of a cell or an organism (in terms of movement, secretion, enzyme production, gene expression, etc.) as a result of a stimulus reflecting a decline in the level of oxygen.

Identifier: GO:0036293
Synonyms: response to lowered oxygen levels
Parent terms: is a response to oxygen levels
Child terms with annotated genes: response to hypoxia (1); cellular response to decreased oxygen levels (2)
Aspect: biological process
Evidence codes: IDA direct assay

Genes annotated directly (1):
- anr (transcriptional regulator Anr): involved in, IDA PMID:7768875

Further genes annotated to more specific terms (1):
- PA0310 (hypothetical protein)
